Tissue expression cluster 40: Non-specific - Mixed function
Homo sapiens, Human Protein Atlas

Genes (132):
- AFF2 (ALF transcription elongation factor 2)
- AGO4 (argonaute RISC component 4)
- ALX3 (ALX homeobox 3)
- ANKRD12 (ankyrin repeat domain 12)
- ANKRD36B (ankyrin repeat domain 36B)
- ANKRD36C (ankyrin repeat domain 36C)
- ARGFX (arginine-fifty homeobox)
- ATP5MGL (ATP synthase membrane subunit g like)
- ATP9B (ATPase phospholipid transporting 9B)
- B3GALT9 (beta-1,3-galactosyltransferase 9)
- BNIP3L (BCL2 interacting protein 3 like)
- C10orf95 (chromosome 10 open reading frame 95)
- C3orf49 (chromosome 3 open reading frame 49)
- CC2D2B (coiled-coil and C2 domain containing 2B)
- CCDC134 (coiled-coil domain containing 134)
- CCDC14 (coiled-coil domain containing 14)
- CCDC39 (coiled-coil domain 39 molecular ruler complex subunit)
- CEP44 (centrosomal protein 44)
- CEP95 (centrosomal protein 95)
- CLDN20 (claudin 20)
- DMAC2L (distal membrane arm assembly component 2 like)
- DMXL2 (Dmx like 2)
- DYNC1LI1 (dynein cytoplasmic 1 light intermediate chain 1)
- ENSG00000258881
- ENSG00000258989
- ENSG00000268533
- ENSG00000281039
- ENSG00000285218
- ETDC (embryonic testis differentiation homolog C)
- FAM76A (family with sequence similarity 76 member A)
- GOLGA3 (golgin A3)
- GPALPP1 (GPALPP motifs containing 1)
- GTF3C3 (general transcription factor IIIC subunit 3)
- HMBOX1 (homeobox containing 1)
- HSF2 (heat shock transcription factor 2)
- KDM1B (lysine demethylase 1B)
- KDM3A (lysine demethylase 3A)
- KIAA1328 (KIAA1328)
- KLHL11 (kelch like family member 11)
- KLHL18 (kelch like family member 18)
- KMT2D (lysine methyltransferase 2D)
- KMT2E (lysine methyltransferase 2E (inactive))
- LHFPL5 (LHFPL tetraspan subfamily member 5)
- LNPK (lunapark, ER junction formation factor)
- LOC122455342 (testis-specific serine/proline-rich protein)
- LOC122539214 (Zinc finger protein LOC122539214)
- LRRC57 (leucine rich repeat containing 57)
- MAB21L3 (mab-21 like 3)
- MAP3K1 (mitogen-activated protein kinase kinase kinase 1)
- MARCHF3 (membrane associated ring-CH-type finger 3)
- MCMDC2 (minichromosome maintenance domain containing 2)
- MPL (MPL proto-oncogene, thrombopoietin receptor)
- MYNN (myoneurin)
- NBPF10 (NBPF member 10)
- NBPF14 (NBPF member 14)
- NBPF19 (NBPF member 19)
- NBPF9 (NBPF member 9)
- NCOA2 (nuclear receptor coactivator 2)
- NFAT5 (nuclear factor of activated T cells 5)
- NFILZ (NFIL3 like basic leucine zipper)
- NMNAT3 (nicotinamide nucleotide adenylyltransferase 3)
- NOTCH2NLC (notch 2 N-terminal like C)
- NPIPB13 (nuclear pore complex interacting protein family, member B13)
- NPIPB2 (nuclear pore complex interacting protein family member B2)
- NSD1 (nuclear receptor binding SET domain protein 1)
- OR14J1 (olfactory receptor family 14 subfamily J member 1)
- OR1A1 (olfactory receptor family 1 subfamily A member 1)
- OR1D2 (olfactory receptor family 1 subfamily D member 2)
- OR2AT4 (olfactory receptor family 2 subfamily AT member 4)
- OR2M3 (olfactory receptor family 2 subfamily M member 3)
- OR5A2 (olfactory receptor family 5 subfamily A member 2)
- OR5AS1 (olfactory receptor family 5 subfamily AS member 1)
- OR6Y1 (olfactory receptor family 6 subfamily Y member 1)
- OXR1 (oxidation resistance 1)
- PCDHB1 (protocadherin beta 1)
- PGBD4 (piggyBac transposable element derived 4)
- PHC3 (polyhomeotic homolog 3)
- PHIP (PHIP subunit of CUL4-Ring ligase complex)
- PKD1L1 (polycystin 1 like 1, transient receptor potential channel interacting)
- PROX2 (prospero homeobox 2)
- RABGEF1 (RAB guanine nucleotide exchange factor 1)
- RC3H2 (ring finger and CCCH-type domains 2)
- RICTOR (RPTOR independent companion of MTOR complex 2)
- RLF (RLF zinc finger)
- RNMT (RNA guanine-7 methyltransferase)
- RO60 (Ro60, Y RNA binding protein)
- SCAF11 (SR-related CTD associated factor 11)
- SCART1 (scavenger receptor family member expressed on T cells 1)
- SEC14L3 (SEC14 like lipid binding 3)
- SLC36A4 (solute carrier family 36 member 4)
- SPDYE10 (speedy/RINGO cell cycle regulator family member E10)
- SPDYE12 (speedy/RINGO cell cycle regulator family member E12)
- SPINK8 (serine peptidase inhibitor Kazal type 8 (putative))
- SRR (serine racemase)
- SUCO (SUN domain containing ossification factor)
- SUPT20HL2 (SUPT20H like 2)
- SYNE3 (spectrin repeat containing nuclear envelope family member 3)
- THAP6 (THAP domain containing 6)
- TIGD1 (tigger transposable element derived 1)
- TLK2 (tousled like kinase 2)
- TMPPE (transmembrane protein with metallophosphoesterase domain)
- TPTEP2-CSNK1E (TPTEP2-CSNK1E readthrough)
- TRAJ39 (T cell receptor alpha joining 39)
- TRAPPC3L (trafficking protein particle complex subunit 3L)
- TRIM52 (tripartite motif containing 52)
- TRNT1 (tRNA nucleotidyl transferase 1)
- TSLIG2 (tRNA splicing ligase complex subunit 2)
- TTC32 (tetratricopeptide repeat domain 32)
- U2SURP (U2 snRNP associated SURP domain containing)
- UBE2Q2 (ubiquitin conjugating enzyme E2 Q2)
- USP37 (ubiquitin specific peptidase 37)
- VEZF1 (vascular endothelial zinc finger 1)
- VPS35 (VPS35 retromer complex component)
- WDPCP (WD repeat containing planar cell polarity effector)
- ZBTB24 (zinc finger and BTB domain containing 24)
- ZBTB3 (zinc finger and BTB domain containing 3)
- ZBTB34 (zinc finger and BTB domain containing 34)
- ZBTB49 (zinc finger and BTB domain containing 49)
- ZMYM2 (zinc finger MYM-type containing 2)
- ZMYM6 (zinc finger MYM-type containing 6)
- ZNF233 (zinc finger protein 233)
- ZNF256 (zinc finger protein 256)
- ZNF26 (zinc finger protein 26)
- ZNF347 (zinc finger protein 347)
- ZNF614 (zinc finger protein 614)
- ZNF66 (zinc finger protein 66)
- ZNF675 (zinc finger protein 675)
- ZNF713 (zinc finger protein 713)
- ZNF791 (zinc finger protein 791)
- ZNF805 (zinc finger protein 805)
- ZNF808 (zinc finger protein 808)
- ZRANB3 (zinc finger RANBP2-type containing 3)
